# Human rhinovirus A85 2A

Organism: Homo sapiens
Source: Enrichr library Virus-Host PPI P-HIPSTer 2020
Set type: human proteins that interact, or are predicted to interact, with a virus or viral protein
Resource: http://phipster.org/

Genes (12):
- GRB2 (growth factor receptor bound protein 2)
- YWHAQ (tyrosine 3-monooxygenase/tryptophan 5-monooxygenase activation protein theta)
- YWHAG (tyrosine 3-monooxygenase/tryptophan 5-monooxygenase activation protein gamma)
- YWHAE (tyrosine 3-monooxygenase/tryptophan 5-monooxygenase activation protein epsilon)
- SRC (SRC proto-oncogene, non-receptor tyrosine kinase)
- YWHAH (tyrosine 3-monooxygenase/tryptophan 5-monooxygenase activation protein eta)
- YWHAZ (tyrosine 3-monooxygenase/tryptophan 5-monooxygenase activation protein zeta)
- ARHGEF4 (Rho guanine nucleotide exchange factor 4)
- STAT3 (signal transducer and activator of transcription 3)
- YWHAB (tyrosine 3-monooxygenase/tryptophan 5-monooxygenase activation protein beta)
- SFN (stratifin)
- STAT1 (signal transducer and activator of transcription 1)
